Organism: Homo sapiens
Source: Rat Genome Database disease ontology annotations
Evidence codes: EXP inferred from experiment; IAGP association of genotype and phenotype

Genes annotated directly (1):
- SPECC1L (sperm antigen with calponin homology and coiled-coil domains 1 like): EXP from CTD; IAGP from OMIM

Disease: oblique facial clefting 1
An orofacial cleft characterized by a congenital unilateral or bilateral oculo-facial defect beginning at the upper lip lateral to the Cupid's bow, then running lateral to the nasal wing, ending at the the lower eyelid lateral to the inferior punctum that has material basis in heterozygous mutation in the SPECC1L gene on chromosome 22q11.23.
Identifier: DOID:0111706
Synonyms: OBLFC1; oblique facial clefts; Oculomaxillofacial Dysostosis; oculomaxillofacial dysplasia with oblique facial clefts; Richieri Costa Gorlin syndrome; Tessier number 4 facial cleft
Parent terms: is a orofacial cleft; is a autosomal dominant disease; is a Crouzon syndrome; is a Maxillofacial Abnormalities; is a Eye Abnormalities
